# 3-methylglutaconic aciduria type 5

Organism: Rattus norvegicus
Source: Alliance of Genome Resources disease annotations
Evidence codes: IEA electronic annotation

A 3-methylglutaconic aciduria that has material basis in homozygous mutation in the DNAJC19 gene on chromosome 3q26.33.

Associated genes (1):
- Dnajc19 (DnaJ heat shock protein family (Hsp40) member C19): implicated via orthology, IEA based on DNAJC19 (Hsa)

Identifier: DOID:0110000
Synonyms: 3-methylglutaconic aciduria type V; DCMA; DCMA syndrome; dilated cardiomyopathy with ataxia; DNAJC19-related condition; DNAJC19-RELATED DISORDERS
Parent terms: is a autosomal recessive disease; is a cerebellar ataxia; is a 3-methylglutaconic aciduria; is a dilated cardiomyopathy
